Organism: Homo sapiens
Source: Orphanet rare diseases and associated genes

Associated genes (1):
- FARS2 (phenylalanyl-tRNA synthetase 2, mitochondrial): disease-causing germline mutation(s) (loss of function), PMID:26553276

Disease: Autosomal recessive spastic paraplegia type 77
Autosomal recessive spastic paraplegia type 77 is a rare, pure or complex hereditary spastic paraplegia characterized by an infancy to childhood onset of slowly progressive lower limb spasticity, delayed motor milestones, gait disturbances, hyperreflexia and various muscle abnormalities, including weakness, hypotonia, intention tremor and amyotrophy. Ocular abnormalities (e.g. strabismus, ptosis) and other neurological abnormalities, such as dysarthria, seizures and extensor plantar responses, may also be associated.
Identifier: ORPHA:466722
Parent terms: is a Mitochondrial disorder due to a defect in mitochondrial protein synthesis; is a Neurometabolic disease; is a Pure or complex autosomal recessive spastic paraplegia
